CLK2
Homo sapiens, Enrichr library BioPlex 2017

Set type: proteins that physically interact with the named protein or belong to its complex
Resource: http://bioplex.hms.harvard.edu/

Genes (47):
YTHDC1 RNPS1 ZNF638 EPB41L2 CASC3 ZC3H18 SRRT RSRP1 MDK JPH4 CLK1 CDX1 BCLAF1 ACIN1 NCOA5 NKTR TRA2A SRSF10 REPIN1 APOBEC3D GSPT2 THRAP3 NKAPD1 RBBP6 NCBP3
SRRM1 ELAVL2 SNRNP70 CLASRP SRSF12 SNIP1 PPHLN1 SETD2 PRP4K U2AF2 ZC3H14 SRSF8 RSBN1L RBMXL1 ZCCHC8 LUC7L GPATCH8 LUC7L2 CLK3 PNN WDR33 GPALPP1
